brachydactyly-syndactyly syndrome
Mus musculus, Alliance of Genome Resources disease annotations

A syndrome that is characterized by brachydactyly and syndactyly, has material basis in heterozygous mutation in the HOXD13 gene on chromosome 2q31.

Identifier: DOID:0050689
Synonyms: BDSD
Parent terms: is a brachydactyly; is a autosomal dominant disease; is a syndactyly; is a syndrome
Evidence codes: IEA electronic annotation

Associated genes (1):
- Hoxd13 (homeobox D13): implicated via orthology, IEA based on HOXD13 (Hsa)
